Organism: Gallus gallus
Source: Gene Ontology annotations
Aspect: biological process
Evidence codes: IEA electronic annotation

Genes annotated directly (2):
- RFLNA (refilin A): involved in, IEA
- RFLNB (refilin B): involved in, IEA

Further genes annotated to more specific terms (2):
- IHH (indian hedgehog)
- PTHLH (parathyroid hormone like hormone)

GO term: regulation of chondrocyte development
Any process that modulates the rate, frequency, or extent of the process whose specific outcome is the progression of a chondrocyte over time, from its commitment to its mature state. Chondrocyte development does not include the steps involved in committing a chondroblast to a chondrocyte fate.
Identifier: GO:0061181
Parent terms: is a regulation of chondrocyte differentiation; is a regulation of cell development
Regulates: regulates chondrocyte development
Child terms with annotated genes: negative regulation of chondrocyte development (4); regulation of chondrocyte hypertrophy (2)
